# protein localization to M-band

Organism: Drosophila melanogaster
Source: Gene Ontology annotations
Aspect: biological process
Evidence codes: IMP mutant phenotype

Any process in which a protein is transported to, and/or maintained in, the M band. The M band is the midline of aligned thick filaments in a sarcomere.

Genes annotated directly (1):
- Obsc (Obscurin): involved in, IMP (has input ball; has input mask) PMID:26251439

Identifier: GO:0036309
Synonyms: cellular protein localization to M-band; protein localization to M disc; protein localization to mesophragma
Parent terms: is a protein localization to organelle
